positive regulation of gastrulation (GO:2000543)
Danio rerio, FishEnrichr library GO Biological Process GeneRIF Predicted zscore

Set type: genes predicted for the term from their co-expression with genes already linked to it

Genes (119):
actl6a, acvr1l, akap12b, alcamb, apela, arf1, asb11, bmp2b, bmp7a, brd2a, ccnd1, ccne1, cdc25b, cdt1, cdx4, cenpw, cers2b, chd7, chrd, crabp2b, ctcf, cyp26a1, ddx27, ddx39ab, dhfr,
dhx16, dkc1, dld, dpy30, dtl, dvl2, efnb2b, elavl1a, esco2, etv4, etv5b, ezh2, fbl, fgf3, fgfr1a, foxa3, foxd3, foxh1, foxi1, fzd7a, gar1, gata6, gbx1, gdf3, gpc4,
grhl3, gsc, gspt1l, has2, hcfc1a, hdac1, her1, her5, her7, her8a, hes3, hes6, hspb1, id1, irx7, kri1, lft1, lft2, metap2b, mttp, mych, ncaph, nog1, nolc1, nop10,
nucleolin, otx2a, pcna, pip5k1aa, plrg1, rac1a, racgap1, rad21a, rap1aa, rarab, ror2, ruvbl2, ryk, sae1, sall4, sfrp1a, slc16a1b, slc43a1a, smarca4a, smo, snai1a, snu13b, snw1, sox11b, sox19a,
sox3, sox32, sp5l, ssrp1a, stm, tbx16, tbxta, tdgf1, tor1, tp53, uhrf1, utp25, vangl2, vgll4l, vrtn, wee1, wnt11, wnt5b, znfl1
